Set: SNU520 STOMACH
Species: Homo sapiens
Database: Enrichr library Cancer Cell Line Encyclopedia
Set type: genes highly expressed in a cancer cell line relative to other lines
Resource: https://portals.broadinstitute.org/ccle/home

Genes (333):
POU2AF3, CATSPERB, LOC146336, SEC16B, KCNRG, AQP1, CYP2C18, KCNE3, TRIM15, SPIRE2, ALDH3A1, CALML4, LGALS4, HEPH, TMEM248, AQP5, RASAL1, PPP1R14D, POF1B, RTN4RL1, BBS9, LYZ, RNF103, AADAC, MUC2,
HOXA11-AS, SLC13A2, DDC, JADE2, WSCD2, NR1I2, DGAT1, PEX26, ACSM3, LFNG, CDHR5, STX19, OLFM2, GPRIN3, TCAIM, ZNF440, SLC5A1, LOC730102, CLDN18, ACADS, AXDND1, CCDC126, SLC4A4, KIR2DL1, AKR7A3,
GJC2, ZDHHC1, ESRRA, IQCE, C2CD4A, SLC39A5, HMGCS2, PDIA2, SPNS3, CAPN5, CLDN2, HSD17B2, MAGI1, ERLN, FUT9, LOC93432, GMDS, F5, CCDC32, LOC100506125, GPD1, MTA2, EXD3, ZC3H12B, TMEM168,
LOC284837, UGT1A6, CCDC198, SIM2, MOGAT3, ZC2HC1C, EPHB4, CFAP92, DNAH6, FOXH1, REG3A, PIK3R2, HR, NPC1L1, MROH2A, CYP4F2, PIWIL2, DBR1, SLC12A9, TNNI2, C2orf72, DZIP1L, TPPP, ACOT11, FBP2,
PREP, FOXP4, PPP1R16A, LOC100289019, SEMA3G, LOC127841, PCDHB13, RASIP1, BAAT, LOC100652843, TEKT5, ELAPOR1, UBXN10, XPNPEP1, TM4SF5, CTSE, PLAAT2, TRIM40, PANK1, NR0B2, TINAG, LDHD, PLA2G10, ANKRD40CL, HYAL1,
SRC, KIF26A, C9orf152, LINC02905, GJB1, TMPRSS2, UNC5CL, MYO1A, MUC17, ARHGDIG, FUT6, SLC9A2, CHDH, DKK4, RTN4RL2, PTGER2, ATP1B3, SLC67A2, LGR6, FAIM2, PBLD, GSDMB, GATA4, RHOV, CYP2C9,
FUT2, PCDHB12, PLCB1, EDAR, HNF4G, CYP2C19, ASCL2, SACK1E, HHLA2, LOC100289255, CDHR2, IL1RN, EEPD1, FAM3D, GPR35, CATSPERZ, SLC1A2, SLC22A23, A4GNT, SLC44A4, CTNNA3, FOXA3, CPNE9, FRK, AGFG2,
IHH, SPINK1, TNFRSF10C, PPP1R1B, LRATD1, ALAS1, COLCA1, TREH, CAPN8, KCNQ1, ODAD1, LOC113230, SLC45A3, IYD, ANO7, PLEKHS1, SH3BGRL2, C1orf210, TLE5, LOC100507487, RNF148, IFT172, ZMYND12, SLC6A19, ZNF511,
GABRP, C8G, ERN2, PLIN4, SLC6A20, TFF2, PFKFB2, VIL1, GP2, CRYL1, BAIAP2L2, AGR3, KCNK10, MUC6, SMIM2-AS1, ANXA13, ZNF77, TYMSOS, DEGS2, VILL, LRRC19, NEB, IZUMO1, GABRB1, MAP3K20-AS1,
RHBDL1, SLC34A1, TMC7, ADCK5, ZNF561, RSPH1, ABHD2, ANKS4B, MLXIPL, LOC100130855, ZNF777, CYP2W1, TNFRSF11A, CCDC88B, AEN, NOSTRIN, CAPN12, CLRN3, GLTPD2, SMIM24, FBXL15, FCGBP, CLDN15, CFTR, ARL15,
SLC43A2, REG4, KLHL25, CHADL, FCGRT, LOC100506405, TMEM51-AS1, CASC2, FUT1, AHCYL2, ZNF79, LOC100505989, SLC38A11, SGK2, MUC3A, KCNH8, SLC3A1, CYP17A1, LRIG1, STN1, C3P1, SYT8, PRAP1, PIK3C2G, EPHB3,
TM9SF3, PHF7, INTS1, LENG9, BTNL8, TGFB3, LOC338651, ESPN, CNNM2, LOC100132234, PHETA1, SPMIP6, PAFAH2, CYP4F12, SLC19A3, S100A5, DQX1, HID1, MYO15B, CES3, POU2AF2, LOC91948, TLN2, XCR1, ANKMY2,
CDNF, SULT1C2, AGAP11, IQGAP3, LOC100133311, MISO1, FGF21, PEX11A, FAM53B, LOC389332, UGT2A3, SLC60A1, ANG, CCR6, BCL2L15, TRABD2A, SPATA18, SPNS2, SCP2, SAMD5, NOS3, TNNI3, CASZ1, TTLL6, CCDC57,
LRRC31, SPINK5, TKFC, EFNB1, KLLN, BCL2L14, LOC100287896, SSTR1
